Organism: Homo sapiens
Source: Harmonizome dataset PFOCR Pathway Figure Associations 2023
Set type: pathway

Genes (7):
- ATM (ATM serine/threonine kinase)
- ATR (ATR checkpoint kinase)
- BAX (BCL2 associated X, apoptosis regulator)
- CDC25A (cell division cycle 25A)
- CDC45 (cell division cycle 45)
- CDK2 (cyclin dependent kinase 2)
- MDM2 (MDM2 proto-oncogene)

Gene list: PMC2889025__F1
Response of p53 to DSBs generated by ionizing radiation (Pathway Figure Optical Character Recognition, )
Study: PMC2889025
Link: https://pfocr.wikipathways.org/figures/PMC2889025__F1.html
